Disease: Parasagittal Meningioma
Species: Homo sapiens
Database: DisGeNET, all sources
UMLS: C0751304
Class: Neoplastic Process

Score 0.3 or more (12):
AKT1, ALAD, CST3, CSTB, CTSL, HES1, NF2, PGR, PTEN, SMO, MLLT10, BAP1

Score below 0.1, mostly text-mined (1):
- VEGFA (vascular endothelial growth factor A)
